Relations of Homo sapiens RAD51AP1 in MSigDB transcription factor motif sets, through Pathway Commons

RAD51AP1 has its expression controlled by HNF1A; IL10; IRF1; IRF8; MEIS1; REPIN1; STAT1; STAT2; TGIF1; ZEB1.